AR 21909140 CHIPSEQ LNCAP HUMAN
Homo sapiens, ChEA3, literature ChIP-seq library

Content: genes bound by the factor in one published ChIP-seq study

Putative targets (282):
AADAT, ABCA1, ABCC4, ACAT2, ACSL3, ACSM3, ADGRL2, ADK, ADSS2, AFAP1L2, AKAP8L, AMD1, ANLN, APLP2, ARHGAP32, ASAP2, ASCC2, ASPH, ASRGL1, ATAD2, ATMIN, ATP2B1, BARD1, BCCIP, BCL2L1,
BRD4, BRDT, BTBD1, C4orf46, CALML4, CBLL1, CBLN2, CCDC34, CCL20, CCNA1, CCNA2, CCNE2, CDC25A, CDC42EP3, CDC45, CDC7, CDCA2, CDCA7L, CDCA8, CDK1, CDK2, CENPL, CENPN, CHRNA5, CIT,
CITED2, CKAP2L, CLDN12, COBLL1, CP, CROT, CTBP1, CTPS1, CXCL8, CYP1A1, CYP2J2, DBI, DCAF6, DCK, DDC, DDIAS, DENND2B, DEPDC1, DEPDC1B, DHFR, DHRS3, DNAJC12, DNAJC9, DNASE1, DNM1L,
DSC2, DSCC1, DTL, E2F1, EDC3, EEFSEC, EEPD1, EFNB2, EHF, ERRFI1, FAM107B, FAM13A, FBXO38, FEN1, FGFR3, FKBP1A, FKBP5, FSTL1, GCOM1, GHR, GLRX2, GRAMD2A, GRB10, GRHL2, GSR,
GTF2H3, GUCY1A1, GULP1, H2AZ1, H2BC5, H4C3, HASPIN, HAT1, HERC3, HIPK2, HMOX1, HNRNPK, HPCAL4, HSPD1, HTR3B, IFT38, IQGAP3, IRS2, ISG15, ITGAV, JAG1, KBTBD11, KCNN2, KCTD3, KIAA0319L,
KIF13B, KIF20A, KIF23, KLF15, KLK3, KMT5B, KRT18, LAMA3, LAMC1, LCP1, LIFR, LMOD3, LPAR3, LRIG1, LRR1, LRRFIP2, LSM12, LYAR, LYPLAL1, MAEA, MAFB, MALL, MAN1A1, MAOA, MAP7D1,
MAPK6, MARS2, MBD2, MBOAT2, MCCC2, MCM10, MCM4, MELK, MIPEP, MND1, MOB4, MPZL1, MRPL18, MRPL47, MRTFA, MS4A8, MTFP1, MTHFD1, MTMR9, MYC, MYO1D, NAALAD2, NDC80, NDP, NDRG1,
NEK2, NFIC, NFRKB, NNMT, NOLC1, NUP35, NUP54, OGFR, ORC5, OSR2, OTULINL, P4HA1, PABPC4, PBK, PEX10, PIK3CD, PIP, PLCB4, PLPP1, PLPP5, PMEPA1, POLE2, POLE3, POLR2A, POLR3GL,
PPFIBP1, PPFIBP2, PPID, PPIE, PPM1K, PPRC1, PRIM1, PRR15L, PSMA1, PSMA6, PSMC6, PSMG1, RAB4A, RAC3, RAD21, RELN, RIPOR1, RPL6, RPS7, RUVBL1, SASH1, SEMA6D, SERPINI1, SFPQ, SGK1,
SGK3, SGO2, SH3PXD2A, SHROOM3, SKP2, SLBP, SLC16A14, SLC22A3, SLC25A3, SLC30A1, SLC33A1, SLC36A1, SLC38A9, SLC44A3, SLC5A8, SMPDL3A, SNAI2, SNX5, SP8, SPRY1, ST7, STMN4, SYTL2, TACC2, TACC3,
TADA2A, TBX3, TCIRG1, TDRD1, TIPIN, TLK1, TM9SF3, TMEM59L, TMEM98, TMPO, TMTC2, TNFRSF19, TPX2, TRIM13, TRIM48, TSPAN8, TUBA3E, U2AF2, UCHL3, UGT2B11, VPS13A, VWA2, WTAP, XPOT, YWHAB,
ZBTB10, ZC3HAV1, ZNF385B, ZNF451, ZNF580, ZPLD1, ZWINT
